Organism: Homo sapiens
Source: miEAA, miRWalk GO mature

microRNAs (68):
hsa-let-7b-5p, hsa-miR-1-3p, hsa-miR-103a-3p, hsa-miR-1226-3p, hsa-miR-124-3p, hsa-miR-125a-5p, hsa-miR-128-3p, hsa-miR-129-2-3p, hsa-miR-129-5p, hsa-miR-130a-3p, hsa-miR-130b-3p, hsa-miR-138-5p, hsa-miR-140-5p, hsa-miR-141-3p, hsa-miR-146a-5p, hsa-miR-148b-3p, hsa-miR-151a-3p, hsa-miR-151a-5p, hsa-miR-155-5p, hsa-miR-15a-5p, hsa-miR-16-5p, hsa-miR-17-5p, hsa-miR-181a-5p, hsa-miR-181d-5p, hsa-miR-182-5p,
hsa-miR-186-5p, hsa-miR-18a-5p, hsa-miR-191-5p, hsa-miR-192-5p, hsa-miR-193b-3p, hsa-miR-199a-5p, hsa-miR-19a-3p, hsa-miR-19b-3p, hsa-miR-200a-3p, hsa-miR-200b-3p, hsa-miR-200c-3p, hsa-miR-204-5p, hsa-miR-20a-5p, hsa-miR-214-3p, hsa-miR-215-5p, hsa-miR-22-3p, hsa-miR-222-3p, hsa-miR-224-5p, hsa-miR-25-3p, hsa-miR-26a-5p, hsa-miR-26b-5p, hsa-miR-27b-3p, hsa-miR-301a-3p, hsa-miR-30b-5p, hsa-miR-30c-5p,
hsa-miR-32-5p, hsa-miR-320a-3p, hsa-miR-335-5p, hsa-miR-339-5p, hsa-miR-340-5p, hsa-miR-342-3p, hsa-miR-346, hsa-miR-34a-5p, hsa-miR-429, hsa-miR-454-3p, hsa-miR-483-3p, hsa-miR-503-5p, hsa-miR-7-5p, hsa-miR-92a-3p, hsa-miR-92b-3p, hsa-miR-93-5p, hsa-miR-96-5p, hsa-miR-98-5p

microRNA set: GO0060548 negative regulation of cell death
